# cellular lipid metabolic process

Organism: Homo sapiens
Source: Harmonizome dataset GO Biological Process Annotations 2015
Set type: biological process

The chemical reactions and pathways involving lipids, as carried out by individual cells. (Gene Ontology, GO_0044255)

Genes (810):
PIK3R2, MBOAT1, ABCB4, CH25H, HEXA, VAC14, EDN1, ISYNA1, HELZ2, MTMR14, A3GALT2, TGS1, LPCAT4, HADHA, OXCT1, PDGFRB, AGPS, SRD5A3, EGFR, CYP1B1, INSIG2, SMPD1, CERS1, PGS1, HPGDS,
PLD4, ALOX15, FABP3, ANGPTL3, ACP6, ADIPOQ, ALDH1A2, SOAT1, FIG4, CAV3, LPL, PRG3, SACM1L, SIRT2, CYP2E1, VAPA, GGTLC1, PIGP, NSMAF, SLC22A4, HAO1, CYP2A7, HSD17B8, PIK3CA, HTRA2,
ACOT2, PRDX6, ACOT12, PTDSS2, ACOT11, PLA2G7, PIGN, CYP4F2, SMG1, AGPAT2, GRHL1, FCER1A, FABP1, SLC44A2, DGKE, ACSM6, SREBF1, ACOX3, FITM2, HADHB, TNXB, CYP3A4, FHL2, LPIN1, SGMS2,
PAFAH1B1, P2RX7, MCAT, CYP2C18, PRKAG1, ACSL1, SMPDL3B, INPP5F, NEU2, HACD2, AKR1B10, MTM1, SMPD2, CDS1, CREBBP, AKR1C4, CSF1R, RBP2, SPTLC3, THEM4, ALG1, PIP4K2B, TBL1X, PLA2G15, LPCAT2,
ARSA, PLCE1, RPE65, APOC2, CYP2S1, PCCA, ACADM, CYP26C1, PLAA, CYP2D6, AGPAT3, PLD6, OPN1SW, EDN2, CPS1, CYP4F12, HSD17B12, GALC, PIGL, SLC27A2, ACADL, PIK3C2A, FAR1, ACOT4, CYP2U1,
PIGM, RBP1, ARSI, PEX2, PECR, RGL1, PLPP2, TAFAZZIN, CBR4, CERS2, ANGPTL4, ASAH1, INPP5J, ALDH5A1, FAXDC2, STRA6, SPNS2, LIAS, TXNRD1, ABCC1, PTGES2, PIGC, SMPDL3A, TMEM86B, PLCH2,
ST8SIA6, NEU4, SOAT2, PRKD1, ALG8, ACOX2, FASN, RXRA, SYNJ2, PIGH, MGST2, UGT1A7, SMPD4, NCOA1, ACAA2, NDUFS6, CERT1, GBGT1, PLA2G4D, SULT2A1, PIK3CB, SCD, CDIPT, SDC3, G0S2,
ACSM3, ACSS1, PLCG2, PLA2G3, ACADS, HMGCS1, PIK3R3, PGAP2, THNSL2, ACLY, CTSA, ALOX12, SLC44A3, RDH12, PNLIPRP2, ARF1, HSD17B4, LDLR, FAR2, FADS3, GPC3, NKX2-3, PIK3R6, GPCPD1, PMVK,
CBR1, ACACB, SERINC1, LTC4S, LTA4H, DAGLA, GCDH, RDH10, CDS2, AGRN, IMPA1, SPTSSA, PPP1CC, PRKAB2, CREM, MAPKAPK2, HACD3, PPP1CA, AACS, ELOVL7, PLIN2, TPTE2, PPP2CA, CYP1A1, ARF3,
BAX, PLA2G12A, INPP5E, PHYH, P2RX1, HACL1, ELOVL1, TNFRSF21, PIK3R1, BDH1, SLC27A1, SREBF2, ALOX12B, SFTPB, QKI, PTDSS1, ST8SIA1, ETNK2, MORC2, BAAT, CD36, SDC2, PIGQ, SNCA, TYRP1,
LPGAT1, PI4K2B, CSNK1G2, DHRS9, DEGS1, SESN2, MT3, GPLD1, MED1, FAAH, CYP2C8, SPTLC1, NDUFAB1, GGT7, ACSM4, PIP5K1C, ACSL5, SERAC1, LARGE1, SIRT1, SELENOI, ACSM5, PPP1CB, NRF1, GK,
RBP4, ARSL, AGK, CYP2A13, CAT, GM2A, SPTLC2, PPARGC1B, ALDH8A1, CAV1, PLA2G6, ACSS2, CRH, BPNT2, ST6GALNAC4, SERINC5, CLN6, PON1, PRXL2B, PLCB1, NCOA6, HADH, MSMO1, CYP4A11, CRABP2,
PIGA, MOGAT2, NANS, AKR1C3, GLIPR1, CHAT, DGKK, GPC1, SLC27A5, IDI1, INPP5B, PRKAG2, FGF2, PTGR1, CHKA, CHD9, PLCG1, ARSG, ALOX15B, FABP5, INSIG1, PIK3CG, DPM3, ACOT8, PNPLA6,
LPCAT3, GPX4, PRKAR2B, IDI2, ST8SIA4, FADS2, TECR, KIT, DPM2, SMPD3, CYP2J2, ACSL6, PPARGC1A, ST3GAL6, AOPEP, ALOX5AP, PIGZ, PIGG, INPP1, ABHD5, CYP4F3, NCOA2, AGPAT4, ARSD, APOC1,
PLPP5, ATM, TNFRSF1A, LPIN3, AASDH, PTPMT1, ALDH3A2, NCOR1, ARSH, SLC27A3, PLA2G4E, ST8SIA2, XBP1, POR, ACSF2, CCN2, ALDH1A1, GGT6, TLR2, CD74, ORMDL2, LIPT2, GGPS1, ANGPTL8, PCYT1B,
LIPF, PTEN, AGMO, GBA2, MVD, CHPT1, AKR1C2, G6PC1, MCEE, PLAAT3, CYP26A1, SERINC4, SMARCD3, PNLIP, OC90, SLC44A5, CRLS1, CYP26B1, ST6GALNAC3, ADH5, ITGB8, PRKACB, TIAM2, DBI, UGCG,
ARV1, PIK3C2G, PITPNM3, CYP4F8, PEX7, LEP, NEU1, SYK, ALAS1, SDR16C5, BRCA1, GPD1, ELOVL5, PIK3R4, SGPL1, ECHS1, CPT1A, ACOT1, MPPE1, NKX2-1, DAGLB, UCP3, NAPEPLD, PIK3R5, LGALS13,
ACAA1, PLPP3, MMAA, SP1, GNPAT, ABCA1, SLC35C1, PIGY, HMGCR, CETP, CERK, SC5D, GAL3ST1, CYP1A2, FADS1, B4GALNT2, ASPG, PTGR2, RETSAT, NFYA, GPC6, APOA5, ACSM1, CYP2C19, SDC4,
CRYL1, GATA6, DEGS2, CYP2F1, APOA1, PLCD1, PLA2G2A, ACSBG2, DGAT2, ABCD2, PTGES3, MGLL, FA2H, HACD1, PIGV, APOF, MOGAT3, PRKACG, PLPP4, ACADVL, NPAS2, PLBD1, EHHADH, ACSF3, LIPC,
CYP2A6, SERINC3, ACER2, CYP7A1, PDSS2, UGT1A9, PLA2G4C, ACACA, ABHD12, PITPNB, MTMR3, GPC5, TTR, PIP5K1B, GPAT2, CHKB, OLAH, ACADSB, AGPAT5, NR1H2, GHR, UGT8, RNPEP, PLA2G2F, OXSM,
APOH, ETFDH, INPP5A, MLYCD, FITM1, PCYT1A, CYP2B6, LIPG, KDSR, RARRES2, PDSS1, MECP2, PTGDS, CD81, ORMDL3, PLSCR1, PSAPL1, ABCD1, MIF, PTGES, SCPEP1, LRAT, ECH1, PLA2G4F, ACSBG1,
B3GNT5, BDH2, ABCA4, ALOXE3, ACSM2B, ASAH2, DPAGT1, LCAT, OCRL, RDH5, NEU3, CPT1C, PIP5K1A, SCP2, C3, HACD4, MAPK14, PLD1, DECR1, PIK3C2B, PIGF, FDFT1, SPTSSB, SLC25A17, PIK3C3,
PIGW, GPD1L, PLPP1, PNPLA3, PLA1A, DGKD, PIGB, ACSM2A, PNPLA8, IP6K1, PIK3CD, SDC1, SGPP2, FADS6, GPX1, ANG, COQ2, ST3GAL5, PTPN11, APOE, MTMR1, ARSB, ACSL4, DHRS3, MVK,
LRP2, APOC3, PI4KA, ETNK1, SPHK1, TBL1XR1, ADH4, STAR, PEX11A, GBA3, ECI1, ELOVL2, HMGCL, PIP4K2C, MYO5A, ST6GALNAC5, IP6K2, MTMR2, MTMR4, BCO2, SLC27A6, CLN8, GPC4, ALOX5, CERS4,
FABP4, DHDDS, PDPN, GPAM, STAT5A, GLA, CROT, HEXB, EPHX2, NCF1, LYST, CYP2C9, PPARA, AGT, PPM1L, SGMS1, DOLPP1, CLPS, PLA2G4A, SLC25A1, STAT5B, SPHK2, PIGO, SGPP1, BPNT1,
TH, ORMDL1, APOB, INPP4B, PLA2G2E, PLP1, ADIPOR2, CWH43, HAO2, INPP4A, PIP4K2A, CLN3, ACAD11, CRAT, UGT1A1, PI4KB, DOLK, AMACR, RBP3, PLCB2, ACAT1, TBXAS1, PLA2G2D, MBOAT2, DPEP1,
INPPL1, ARSF, PER2, AGPAT1, MECR, ST8SIA5, SLC44A1, A4GALT, ME1, SERINC2, ELOVL6, ALDH1A3, PLIN1, ACER1, UGT1A8, ST6GALNAC6, PPT1, CPT2, INPP5K, ACHE, PSAP, ENPP2, AWAT2, SSTR4, SYNJ1,
ELOVL3, GPD2, RLBP1, PLCD4, ALG6, LPIN2, ARSK, RDH11, PI4K2A, ACOXL, GLB1, LPCAT1, ACOX1, PRKACA, ACER3, PIGU, AJUBA, PIP5KL1, TEX2, IDH1, PLA2G1B, GBA1, GGT1, APOBR, MMUT,
LYPLA2, PLD3, HSPG2, PRKAA2, DRD2, CERS6, PLA2G10, SLC25A20, CEPT1, PIKFYVE, FDPS, ABCD3, DPM1, NFYB, LRP8, GPAT3, AKR1C1, TAMM41, STS, NAGA, PDE3A, PTGS1, HMGCS2, PCCB, PRKAG3,
SAMD8, ELOVL4, PLD2, CRPPA, PPARG, ACSL3, PLPPR4, GPC2, HDAC3, SIN3B, VAPB, SCD5, PCSK9, ST8SIA3, MTMR7, APOA2, GGTLC2, PHOSPHO1, RDH8, ADIPOR1, RNPEPL1, GGT5, NFYC, TRIB3, CYP4V2,
TLCD3B, PLEK, ACOD1, INPP5D, NCOR2, PPP2R1A, PEMT, GPAT4, SH3YL1, LYPLA1, SLC27A4, THEM5, LIPE, ANKRD1, DGAT1, PLA2G5, PRKAA1, PEX13, HPGD, ENPP7, PIGX, LRP1, CERS3, ALG13, IP6K3,
B4GALT4, ABHD6, ARSJ, PRKAB1, PNPLA2, LCLAT1, PGAP3, PYURF, CARM1, PCYT2, PLAAT4, MBOAT7, MTMR6, DECR2, PLB1, B4GALNT1, UGT1A3, MOGAT1, ALKBH7, PTGS2, SUMF1, ADH7, RHO, IMPA2, PPARD,
SLC44A4, PISD, SIN3A, PTGIS, CERS5, CPT1B, BCO1, ABHD3, ECHDC2, ACOT7

Link: http://amigo.geneontology.org/amigo/term/GO:0044255
